Disease: small intestine carcinoma
Species: Homo sapiens
Database: Rat Genome Database disease ontology annotations
Description: A small intestine cancer that develops from epithelial cells and is located in the small intestine.
Identifier: DOID:4907
Synonyms: small intestinal carcinoma
Parent terms: is a small intestine cancer; is a carcinoma
Child terms with annotated genes: small intestine adenocarcinoma (4); adult spinal cord ependymoma (1)
Evidence codes: HEP high-throughput expression pattern

Genes annotated directly (1):
- ARID1A (AT-rich interaction domain 1A): exacerbates, HEP PMID:25400081

Further genes annotated to more specific terms (5):
MAP2K1 CHD6 GSTM1 APC MAP2K2
